Organism: Saccharomyces cerevisiae S288C
Source: Gene Ontology annotations
Aspect: molecular function
Evidence codes: IBA biological aspect of ancestor; IDA direct assay; IEA electronic annotation; NAS non-traceable author statement; RCA reviewed computational analysis

Genes annotated directly (2):
- ACS1 (acetate--CoA ligase 1): enables, IDA (has input coenzyme A; has input ATP) PMID:8910545; IEA; IBA; RCA (part of acetyl-CoA biosynthetic process; occurs in cytosol; has input acetate; has input ATP(4-); has input coenzyme A(4-)); 1 more
- ACS2 (acetate--CoA ligase ACS2): enables, IDA PMID:8910545; IEA; IBA; RCA (part of acetyl-CoA biosynthetic process; occurs in cytosol; has input acetate; has input ATP(4-); has input coenzyme A(4-)); 1 more

Complexes and other annotated entities (1):
- SESAME metabolic enzyme complex: enables, NAS PMID:34183849

GO term: acetyl-CoA synthetase activity
Catalysis of the reaction: acetate + ATP + CoA = acetyl-CoA + AMP + diphosphate.
Identifier: GO:0003987
Synonyms: acetate-CoA ligase activity; acetyl-coenzyme A synthetase activity
Parent terms: is a CoA-ligase activity
